Organism: Homo sapiens
Source: Enrichr library BioPlex 2017
Set type: proteins that physically interact with the named protein or belong to its complex
Resource: http://bioplex.hms.harvard.edu/

Genes (10):
FBXO28, KCMF1, VPS11, EDRF1, KDM1A, RABEP1, STX5, TGFBRAP1, HM13, WDR20

Set: C15orf27
